# cataract 7

Organism: Xenopus tropicalis
Source: Alliance of Genome Resources disease annotations
Evidence codes: IEA electronic annotation

A cataract that has material basis in variation in the region 17q24.

Associated genes (33):
- LOC116412119 (gamma-crystallin-1-like): implicated via orthology, IEA based on CRYGD (Hsa)
- crygdl.29 (crystallin gamma D like gene 29): implicated via orthology, IEA based on CRYGD (Hsa)
- crygdl.28 (crystallin gamma D like gene 28): implicated via orthology, IEA based on CRYGD (Hsa)
- crygdl.24 (crystallin gamma D like gene 24): implicated via orthology, IEA based on CRYGD (Hsa)
- crygdl.33 (crystallin gamma D like gene 33): implicated via orthology, IEA based on CRYGD (Hsa)
- LOC116412112 (gamma-crystallin-1-like): implicated via orthology, IEA based on CRYGD (Hsa)
- crygdl.35 (crystallin gamma D like gene 35): implicated via orthology, IEA based on CRYGD (Hsa)
- crygdl.43 (crystallin gamma D like gene 43): implicated via orthology, IEA based on CRYGD (Hsa)
- cryga.7 (crystallin gamma a gene 7): implicated via orthology, IEA based on CRYGD (Hsa)
- crygdl.44 (crystallin gamma D like gene 44): implicated via orthology, IEA based on CRYGD (Hsa)
- crygdl.22 (crystallin gamma D like gene 22): implicated via orthology, IEA based on CRYGD (Hsa)
- LOC116406504 (gamma-crystallin-1-like): implicated via orthology, IEA based on CRYGD (Hsa)
- crygdl.34 (crystallin gamma D like gene 34): implicated via orthology, IEA based on CRYGD (Hsa)
- crygdl.47 (crystallin gamma D like gene 47): implicated via orthology, IEA based on CRYGD (Hsa)
- crygdl.5 (crystallin gamma D like gene 5): implicated via orthology, IEA based on CRYGD (Hsa)
- LOC116412116 (gamma-crystallin-1-like): implicated via orthology, IEA based on CRYGD (Hsa)
- crygdl.19 (crystallin gamma D like gene 19): implicated via orthology, IEA based on CRYGD (Hsa)
- cryga.2 (crystallin gamma a gene 2): implicated via orthology, IEA based on CRYGD (Hsa)
- cryga (crystallin gamma a gene 1): implicated via orthology, IEA based on CRYGD (Hsa)
- LOC116412008 (gamma-crystallin-1-like): implicated via orthology, IEA based on CRYGD (Hsa)
- cryga.6 (crystallin gamma a gene 6): implicated via orthology, IEA based on CRYGD (Hsa)
- crygdl.12 (crystallin gamma D like gene 12): implicated via orthology, IEA based on CRYGD (Hsa)
- cryga.3 (crystallin gamma a gene 3): implicated via orthology, IEA based on CRYGD (Hsa)
- crygdl.11 (crystallin gamma D like gene 11): implicated via orthology, IEA based on CRYGD (Hsa)
- crygdl.27 (crystallin gamma D like gene 27): implicated via orthology, IEA based on CRYGD (Hsa)
- crygdl.30 (crystallin gamma D like gene 30): implicated via orthology, IEA based on CRYGD (Hsa)
- cryga.4 (crystallin gamma a gene 4): implicated via orthology, IEA based on CRYGD (Hsa)
- crygdl.37 (crystallin gamma D like gene 37): implicated via orthology, IEA based on CRYGD (Hsa)
- crygdl.32 (crystallin gamma D like gene 32): implicated via orthology, IEA based on CRYGD (Hsa)
- crygdl.2 (crystallin gamma D like gene 2): implicated via orthology, IEA based on CRYGD (Hsa)
- crygdl.40 (crystallin gamma D like gene 40): implicated via orthology, IEA based on CRYGD (Hsa)
- crygdl.7 (crystallin gamma D like gene 7): implicated via orthology, IEA based on CRYGD (Hsa)
- crygdl.23 (crystallin gamma D like gene 23): implicated via orthology, IEA based on CRYGD (Hsa)

Identifier: DOID:0110260
Synonyms: cataract 7, cerulean type; CCA1; cerulean cataract; congenital cataract, blue dot type 1; congenital cataract, cerulean type 1; CTRCT7
Parent terms: is a autosomal dominant disease; is a cataract
